Relations of Homo sapiens TMOD3 in curated interaction databases, through Pathway Commons

TMOD3 interacts with ABRA (BioGRID) [PMID 33961781]; ACTA2 (IntAct/BioGRID) [PMID 28514442, 33961781]; ACTB (IntAct/BioGRID) [PMID 26496610, 28514442, 33961781, 34079125, 35271311]; ACTBL2 (IntAct/BioGRID) [PMID 28514442, 33961781]; ACTC1 (IntAct/BioGRID) [PMID 28514442, 30890647, 33961781]; AHCY (IntAct) [PMID 28877994]; AHCYL1 (BioGRID) [PMID 22939629]; ALAS1 (IntAct/BioGRID) [PMID 28514442, 33961781]; ANLN (IntAct/BioGRID) [PMID 26496610, 31586073]; AR (BioGRID) [PMID 32814769]; ARCN1 (BioGRID) [PMID 35831314]; ARMC12 (BioGRID) [PMID 30026490]; ARRB1 (IntAct/BioGRID) [PMID 17620599]; ARRB2 (IntAct/BioGRID) [PMID 17620599]; ATP6V1A (IntAct) [PMID 21674799]; ATP6V1B1 (BioGRID) [PMID 21674799]; ATP6V1B2 (BioGRID) [PMID 26344197]; AURKB (BioGRID) [PMID 31586073]; BAP1 (BioGRID) [PMID 35446349]; BCAR1 (IntAct/BioGRID) [PMID 28007913, 33001583]; BCL2L1 (BioGRID) [PMID 27684187]; BDH2 (IntAct/BioGRID) [PMID 28514442]; BMI1 (IntAct) [PMID 34316702]; BTF3 (BioGRID) [PMID 33644029]; CALD1 (BioGRID) [PMID 35271311].
TMOD3 interacts with CAMK2D (IntAct/BioGRID) [PMID 32707033]; CAPZA2 (IntAct/BioGRID) [PMID 26496610]; CAPZB (BioGRID) [PMID 26344197, 35271311]; CBL (BioGRID) [PMID 36470425]; CBX1 (IntAct/BioGRID) [PMID 20360068]; CCDC6 (BioGRID) [PMID 35831314]; CCDC8 (BioGRID) [PMID 24711643]; CCND2 (BioGRID) [PMID 27371349]; CCNF (BioGRID) [PMID 33729478]; CDC42 (IntAct/BioGRID) [PMID 31478661, 31980649]; CDC5L (IntAct/BioGRID) [PMID 20467437]; CDCA5 (BioGRID) [PMID 31010829]; CDH1 (BioGRID) [PMID 25468996]; CDK2 (IntAct/BioGRID) [PMID 26496610]; CDK9 (BioGRID) [PMID 26209609]; CFTR (IntAct/BioGRID) [PMID 17110338, 26618866, 29924966, 36012204]; CHMP4B (BioGRID) [PMID 31586073]; CHMP4C (BioGRID) [PMID 31586073]; CLEC4D (BioGRID) [PMID 34709727]; CLEC4E (BioGRID) [PMID 34709727]; COBL (IntAct/BioGRID) [PMID 28514442, 33961781]; COX15 (IntAct/BioGRID) [PMID 29128334]; COX4I1 (IntAct/BioGRID) [PMID 29568061]; CSNK2A1 (IntAct/BioGRID) [PMID 22113938]; CTBP1 (IntAct) [PMID 31041561].
TMOD3 interacts with CTNNB1 (BioGRID) [PMID 27684187]; CTTN (IntAct) [PMID 28877994]; CUL3 (BioGRID) [PMID 35563538]; CUL7 (BioGRID) [PMID 24711643]; DAPK1 (IntAct/BioGRID) [PMID 25852190, 32707033]; DBN1 (IntAct/BioGRID) [PMID 26496610]; DDX39B (BioGRID) [PMID 27684187]; DHX15 (BioGRID) [PMID 22863883]; DHX9 (BioGRID) [PMID 26344197]; DISC1 (IntAct/BioGRID) [PMID 29961565]; DOCK7 (IntAct/BioGRID) [PMID 28514442, 33961781]; DOK2 (IntAct/BioGRID) [PMID 31980649]; DOT1L (BioGRID) [PMID 35850772]; DPP4 (BioGRID) [PMID 34709727]; DUSP19 (BioGRID) [PMID 27432908]; DUSP23 (IntAct/BioGRID) [PMID 21900206]; DUSP4 (IntAct/BioGRID) [PMID 31980649]; DYRK1A (BioGRID) [PMID 30979931]; ECT2 (BioGRID) [PMID 31586073]; ELAVL1 (BioGRID) [PMID 19322201]; EMC4 (BioGRID) [PMID 27342126]; ENAH (IntAct/BioGRID) [PMID 28514442, 33961781]; ERH (IntAct/BioGRID) [PMID 20360068]; ESR1 (BioGRID) [PMID 26487511, 33731348]; ESR2 (BioGRID) [PMID 29509190].
TMOD3 interacts with EZH2 (BioGRID) [PMID 36517590]; FBXO25 (BioGRID) [PMID 20473970]; FBXO34 (IntAct/BioGRID) [PMID 28514442]; FBXW7 (BioGRID) [PMID 25720964]; FECH (IntAct/BioGRID) [PMID 28514442, 33961781]; FGD5 (BioGRID) [PMID 33762435]; FGFR1 (IntAct/BioGRID) [PMID 31980649]; FHIP1B (IntAct/BioGRID) [PMID 34882091]; FLII (IntAct/BioGRID) [PMID 28514442, 33961781]; FLNA (IntAct/BioGRID) [PMID 26496610]; FOS (IntAct/BioGRID) [PMID 35140242]; FOXO1 (BioGRID) [PMID 36964488]; FURIN (BioGRID) [PMID 34709727]; G3BP1 (BioGRID) [PMID 26777405]; GRB2 (IntAct) [PMID 12577067]; GSN (IntAct/BioGRID) [PMID 28514442, 33961781]; H3C1 (BioGRID) [PMID 26527279]; H3C10 (BioGRID) [PMID 26527279]; H3C11 (BioGRID) [PMID 26527279]; H3C12 (BioGRID) [PMID 26527279]; H3C2 (BioGRID) [PMID 26527279]; H3C3 (BioGRID) [PMID 26527279]; H3C4 (BioGRID) [PMID 26527279]; H3C6 (BioGRID) [PMID 26527279]; H3C7 (BioGRID) [PMID 26527279].
TMOD3 interacts with H3C8 (BioGRID) [PMID 26527279]; HASPIN (IntAct/BioGRID) [PMID 32707033]; HDAC6 (BioGRID) [PMID 35676659]; HNRNPM (BioGRID) [PMID 35831314]; HNRNPUL2 (BioGRID) [PMID 22939629]; HSPA5 (BioGRID) [PMID 26344197, 36042349]; IFI16 (BioGRID) [PMID 31665637]; IFITM1 (BioGRID) [PMID 34709727]; IFITM3 (BioGRID) [PMID 34709727]; IGF2BP3 (BioGRID) [PMID 35031058]; INF2 (IntAct/BioGRID) [PMID 28514442, 33961781]; IQGAP1 (IntAct/BioGRID) [PMID 26496610]; ISG15 (BioGRID) [PMID 16009940, 33024031]; KAT14 (IntAct/BioGRID) [PMID 28514442, 33961781]; KIF14 (BioGRID) [PMID 31586073]; KIF20A (BioGRID) [PMID 31586073]; KIF23 (BioGRID) [PMID 31586073]; KRAS (BioGRID) [PMID 27684187]; L1TD1 (IntAct) [PMID 25702638]; LARS1 (BioGRID) [PMID 27684187]; LIMA1 (IntAct/BioGRID) [PMID 26496610]; LIN9 (IntAct) [PMID 17531812]; LONP2 (IntAct/BioGRID) [PMID 28514442, 33961781]; LOXL2 (BioGRID) [PMID 31409639]; LRCH3 (IntAct/BioGRID) [PMID 28514442, 33961781].
TMOD3 interacts with LRRFIP1 (IntAct/BioGRID) [PMID 28514442, 33961781]; LRRFIP2 (IntAct/BioGRID) [PMID 28514442, 33961781]; LRRK2 (BioGRID) [PMID 20876399]; MAP1LC3B (IntAct/BioGRID) [PMID 21900206]; MAP3K3 (IntAct) [PMID 14743216]; MAPT (IntAct) [PMID 35063084]; MCFD2 (BioGRID) [PMID 26344197]; MED9 (BioGRID) [PMID 27684187]; MEIS2 (IntAct/BioGRID) [PMID 28514442]; MOB4 (BioGRID) [PMID 37536630]; MTA2 (IntAct/BioGRID) [PMID 31980649]; MYC (BioGRID) [PMID 35013218]; MYCN (BioGRID) [PMID 35013218]; MYH9 (IntAct/BioGRID) [PMID 26496610]; MYO18A (IntAct/BioGRID) [PMID 26496610]; MYO19 (IntAct/BioGRID) [PMID 26496610]; MYO1C (IntAct/BioGRID) [PMID 26496610]; MYO1D (BioGRID) [PMID 33961781]; MYO5A (IntAct/BioGRID) [PMID 28514442, 33961781]; MYO5B (IntAct/BioGRID) [PMID 28514442, 33961781]; MYO5C (IntAct/BioGRID) [PMID 26496610, 28514442, 33961781]; NAA40 (BioGRID) [PMID 33916271]; NAPA (IntAct) [PMID 28877994]; NAPG (IntAct) [PMID 28877994]; NDN (IntAct) [PMID 32529326].
TMOD3 interacts with NEK2 (BioGRID) [PMID 29863498]; NMRAL1 (BioGRID) [PMID 31796584]; NPC1 (BioGRID) [PMID 22939629, 33144569]; NR4A1 (BioGRID) [PMID 19321449]; NUDCD2 (BioGRID) [PMID 32665550]; NUPR1 (BioGRID) [PMID 32780723]; OCRL (IntAct) [PMID 25107275]; OVOL2 (BioGRID) [PMID 35896951]; PABPC1 (BioGRID) [PMID 22863883]; PAFAH1B2 (IntAct) [PMID 20360068]; PAM16 (BioGRID) [PMID 26344197]; PAN2 (BioGRID) [PMID 23398456]; PARK7 (IntAct/BioGRID) [PMID 29128334]; PBX1 (BioGRID) [PMID 33961781]; PBX2 (IntAct/BioGRID) [PMID 28514442, 33961781]; PBX3 (IntAct/BioGRID) [PMID 28514442]; PDLIM5 (BioGRID) [PMID 35831314]; PHACTR2 (IntAct/BioGRID) [PMID 28514442, 33961781]; PHGDH (IntAct) [PMID 28877994]; PIM3 (IntAct/BioGRID) [PMID 32707033]; PLEKHA4 (BioGRID) [PMID 31091453]; PLEKHA7 (IntAct) [PMID 28877994]; PML (BioGRID) [PMID 34795231]; POTEI (IntAct/BioGRID) [PMID 28514442, 33961781]; PPIL3 (BioGRID) [PMID 22939629].
TMOD3 interacts with PPM1D (IntAct/BioGRID) [PMID 28330616]; PPP1CA (BioGRID) [PMID 22863883]; PPP1CB (IntAct/BioGRID) [PMID 26496610]; PPP1CC (BioGRID) [PMID 30344098]; PRC1 (BioGRID) [PMID 31586073]; PRNP (BioGRID) [PMID 36543142]; PRPF3 (IntAct/BioGRID) [PMID 28514442, 33961781]; PRPF4 (IntAct/BioGRID) [PMID 28514442, 33961781]; PSMA1 (IntAct/BioGRID) [PMID 26344197, 29568061]; PSMB7 (BioGRID) [PMID 22939629]; PSMC4 (BioGRID) [PMID 22939629]; PSMD3 (BioGRID) [PMID 26344197]; PSMD9 (BioGRID) [PMID 22863883]; PTPN2 (IntAct/BioGRID) [PMID 28330616]; RAB11A (BioGRID) [PMID 37232246]; RAB25 (BioGRID) [PMID 37232246]; RAB7A (BioGRID) [PMID 34432599]; RAD18 (BioGRID) [PMID 27377895]; RAD23A (BioGRID) [PMID 26344197]; RASA1 (IntAct/BioGRID) [PMID 31980649]; RBM39 (BioGRID) [PMID 28302793]; RHOBTB2 (BioGRID) [PMID 31871319]; RHOD (BioGRID) [PMID 31871319]; RHOG (IntAct) [PMID 33513601]; RHOV (BioGRID) [PMID 31871319].
TMOD3 interacts with RICTOR (BioGRID) [PMID 35973513]; RND3 (BioGRID) [PMID 31871319]; RNF138 (BioGRID) [PMID 27684187]; RPN1 (IntAct) [PMID 28877994]; RPRD1B (IntAct) [PMID 28877994]; RPSA (IntAct) [PMID 28877994]; RRBP1 (IntAct) [PMID 28877994]; RSPRY1 (IntAct) [PMID 28877994]; RUVBL2 (BioGRID) [PMID 26344197]; SAFB (IntAct) [PMID 28877994]; SCIN (IntAct/BioGRID) [PMID 28514442, 33961781]; SDC4 (IntAct) [PMID 28877994]; SEC13 (IntAct) [PMID 28877994]; SEC23A (IntAct) [PMID 28877994]; SEC23B (IntAct) [PMID 28877994]; SEC24C (IntAct) [PMID 28877994]; SEH1L (IntAct) [PMID 28877994]; SEMA7A (IntAct) [PMID 28877994]; SEPHS1 (IntAct) [PMID 28877994]; SEPTIN2 (IntAct) [PMID 28877994]; SEPTIN7 (IntAct) [PMID 28877994]; SERPINH1 (IntAct) [PMID 28877994]; SET (IntAct) [PMID 28877994]; SETD1A (IntAct) [PMID 28877994]; SF1 (IntAct) [PMID 28877994].
TMOD3 interacts with SF3B2 (BioGRID) [PMID 35831314]; SFPQ (IntAct) [PMID 28877994]; SGF29 (IntAct) [PMID 28877994]; SGTA (IntAct) [PMID 28877994]; SH3BGRL (IntAct/BioGRID) [PMID 31980649]; SH3GL1 (IntAct) [PMID 28877994]; SH3KBP1 (IntAct) [PMID 28877994]; SHKBP1 (IntAct) [PMID 28877994]; SIPA1L3 (IntAct) [PMID 28877994]; SLBP (IntAct) [PMID 28877994]; SMARCA2 (BioGRID) [PMID 31753913]; SMARCC1 (BioGRID) [PMID 26344197]; SMARCC2 (BioGRID) [PMID 26344197]; SMN1 (IntAct) [PMID 28877994]; SMN2 (IntAct) [PMID 28877994]; SMTN (IntAct) [PMID 28877994]; SNRNP70 (IntAct/BioGRID) [PMID 28877994, 29802200]; SNRPD1 (BioGRID) [PMID 26344197]; SNW1 (IntAct) [PMID 28877994]; SNX9 (IntAct) [PMID 28877994]; SORBS1 (IntAct) [PMID 28877994]; SORBS2 (IntAct) [PMID 28877994]; SOX2 (BioGRID) [PMID 21280222]; SPHK1 (IntAct) [PMID 25216046]; SPINT1 (IntAct) [PMID 28877994].
TMOD3 interacts with SPIRE1 (IntAct/BioGRID) [PMID 28514442, 33961781]; SPIRE2 (IntAct/BioGRID) [PMID 28514442, 33961781]; SPTAN1 (IntAct) [PMID 28877994]; SPTBN1 (IntAct) [PMID 28877994]; SQSTM1 (IntAct) [PMID 28877994]; SRC (IntAct) [PMID 28877994]; SRRM2 (IntAct) [PMID 28877994]; SRRT (IntAct) [PMID 28877994]; SSH1 (IntAct/BioGRID) [PMID 28514442, 33961781]; SSR1 (IntAct) [PMID 28877994]; STAT1 (IntAct/BioGRID) [PMID 35140242]; STOML2 (IntAct) [PMID 28877994]; STON2 (IntAct) [PMID 28877994]; SULT1A1 (BioGRID) [PMID 22939629]; SVIL (IntAct/BioGRID) [PMID 28514442, 33961781]; SWSAP1 (IntAct) [PMID 31665741]; SYNPO (IntAct/BioGRID) [PMID 26496610]; TBC1D4 (IntAct/BioGRID) [PMID 28514442, 33961781]; TBCK (IntAct/BioGRID) [PMID 32707033]; TFCP2 (BioGRID) [PMID 31501420]; TFRC (BioGRID) [PMID 34709727]; TIPARP (BioGRID) [PMID 35439318]; TMPO (BioGRID) [PMID 28902428]; TMPRSS11B (BioGRID) [PMID 34709727]; TMPRSS2 (BioGRID) [PMID 34709727].
TMOD3 interacts with TNF (BioGRID) [PMID 27545878]; TNFSF11 (IntAct/BioGRID) [PMID 21900206]; TOMM70 (IntAct) [PMID 32838362]; TPR (BioGRID) [PMID 35831314]; TRIM25 (BioGRID) [PMID 29117863]; TRIM37 (BioGRID) [PMID 33194618]; TRIM58 (BioGRID) [PMID 34954155]; TRIM65 (BioGRID) [PMID 33146694]; TRIM67 (BioGRID) [PMID 36215168]; TWF1 (IntAct/BioGRID) [PMID 32707033]; TWF2 (IntAct/BioGRID) [PMID 28514442, 33961781]; TXNDC5 (BioGRID) [PMID 35831314]; UBE2O (BioGRID) [PMID 36273042]; USP11 (BioGRID) [PMID 36490346]; USP14 (BioGRID) [PMID 30425250]; USP45 (IntAct/BioGRID) [PMID 19615732]; USP5 (BioGRID) [PMID 26344197]; VIRMA (BioGRID) [PMID 29507755]; XPO1 (BioGRID) [PMID 35831314]; XRCC6 (BioGRID) [PMID 26344197]; YAP1 (BioGRID) [PMID 31501420]; YWHAE (BioGRID) [PMID 22863883, 23472066]; ZBTB18 (IntAct) [PMID 35800763]; ZNF585A (BioGRID) [PMID 26496610]; ZRANB1 (BioGRID) [PMID 35944360].
TMOD3 interacts with ZSCAN26 (IntAct/BioGRID) [PMID 26496610].